GO term: N-terminal protein myristoylation
Species: Candida dubliniensis CD36
Database: Gene Ontology annotations
Description: The covalent attachment of a myristoyl group to the N-terminal amino acid residue of a protein.
Identifier: GO:0006499
Parent terms: is a N-terminal protein lipidation; is a protein myristoylation
Aspect: biological process
Evidence codes: IEA electronic annotation

Genes annotated directly (1):
- NMT1 (glycylpeptide N-tetradecanoyltransferase): acts upstream of or within, IEA
